Blood coagulation
Rattus norvegicus, PANTHER Pathway, Enrichment Map gene sets

Identifier: P00011
Note: members projected from human orthologs

Genes (30):
- F10 (coagulation factor X)
- F12 (coagulation factor XII)
- F13b (coagulation factor XIII B chain)
- F2 (coagulation factor II, thrombin)
- F2r (coagulation factor II (thrombin) receptor)
- F3 (coagulation factor III, tissue factor)
- F7 (coagulation factor VII)
- F8 (coagulation factor VIII)
- F9 (coagulation factor IX)
- Fga (fibrinogen alpha chain)
- Fgb (fibrinogen beta chain)
- Fgg (fibrinogen gamma chain)
- Gp1ba (glycoprotein Ib platelet subunit alpha)
- Gp1bb (glycoprotein Ib platelet subunit beta)
- Gp5 (glycoprotein V (platelet))
- Gp9 (glycoprotein IX (platelet))
- Itga2b (integrin subunit alpha 2b)
- Klkb1 (kallikrein B1)
- Kng2l1 (kininogen 2-like 1)
- Plat (plasminogen activator, tissue type)
- Plau (plasminogen activator, urokinase)
- Plg (plasminogen)
- Proc (protein C, inactivator of coagulation factors Va and VIIIa)
- Procr (protein C receptor)
- Pros1 (protein S)
- Proz (protein Z, vitamin K-dependent plasma glycoprotein)
- Serpina10 (serpin family A member 10)
- Tfpi (tissue factor pathway inhibitor)
- Thbd (thrombomodulin)
- Vwf (von Willebrand factor)
